# GGA codon-amino acid adaptor activity

Organism: Drosophila melanogaster
Source: Gene Ontology annotations
Aspect: molecular function
Evidence codes: ISM sequence model

A triplet codon-amino acid adaptor activity that recognizes a GGA codon.

Genes annotated directly (7):
- mt:tRNA:Gly-TCC (mitochondrial transfer RNA:Glycine-TCC): enables, ISM PMID:18957446
- tRNA:Gly-TCC-1-1 (transfer RNA:Glycine-TCC 1-1): enables, ISM PMID:26673694
- tRNA:Gly-TCC-1-2 (transfer RNA:Glycine-TCC 1-2): enables, ISM PMID:26673694
- tRNA:Gly-TCC-1-3 (transfer RNA:Glycine-TCC 1-3): enables, ISM PMID:26673694
- tRNA:Gly-TCC-1-4 (transfer RNA:Glycine-TCC 1-4): enables, ISM PMID:26673694
- tRNA:Gly-TCC-2-1 (transfer RNA:Glycine-TCC 2-1): enables, ISM PMID:26673694
- tRNA:Gly-TCC-2-2 (transfer RNA:Glycine-TCC 2-2): enables, ISM PMID:26673694

Identifier: GO:0033463
Parent terms: is a triplet codon-amino acid adaptor activity
